Organism: Homo sapiens
Source: DISEASES (Jensen lab), knowledge channel; confidence from 1 to 5

Genes annotated directly (3):
- AHCY (adenosylhomocysteinase): confidence 5, MedlinePlus
- GNMT (glycine N-methyltransferase): confidence 5, MedlinePlus
- MAT1A (methionine adenosyltransferase 1A): confidence 5, MedlinePlus

Term: hypermethioninemia
An amino acid metabolic disorder that involves an excess of the amino acid methionine, in the blood. This condition can occur when methionine is not broken down properly in the body.
Identifier: DOID:0050544
Synonyms: deficiency of methionine adenosyltransferase; Hepatic Methionine Adenosyltransferase Deficiency; Hypermethioninemia, Isolated Persistent; MAT1A-RELATED CONDITION; MAT DEFICIENCY; MAT I/III DEFICIENCY
Parent terms: is a amino acid metabolic disorder
